Factor: ZEB1 (zinc finger E-box binding homeobox 1)
Species: Homo sapiens
Database: ChIP-Atlas target genes
Method: ChIP-seq peaks within 1 kb of the transcription start site, averaged over public experiments; at most 1,000 genes are listed

Genes ranked by mean peak score (1000):
DHCR7, TAF3, MAP7, OLFM2, TAF11, ZNG1E, LRRC8B, PDXDC1, AKAP1, MRS2, DEAF1, GSK3A, MICOS10-NBL1, MICOS10, TASP1, ZNG1C, GREB1, ZFP62, ANKS1A, ZNG1F, FLNA, ATMIN, ACBD6, DFFB, CEP104,
GRK1, ZNF346, RBM42, PICK1, CWC25, SLX4IP, DENR, FAM135A, LRATD2, RPS6KB2, XPC, STRIP1, LSM3, RPS19, MTRNR2L2, LEMD3, LUC7L2, ZBED11, RPL12, LRSAM1, CDK12, NCAPG, PTPN4, PPM1B, MRTFB,
ACOX3, ZNG1B, EXD2, CHLSN, STXBP4, COX11, LAMP1, SLC25A24, IFRD1, MTRNR2L8, TRMT44, DMXL1, SLC25A51, ERCC6L2, SEC22C, TMEM208, FBXL9P, NKTR, IQANK1, SACK1H, CTNNA1, SSNA1, ANAPC2, TMEM141, NFX1,
TBL3, CDC5L, ETV7, ZNF540, TMEM209, BANP, SMG5, QRICH1, BTBD10, ASXL1, TRIAP1, RPS11, PSMD5, CCDC86, OXNAD1, DPH3, TIPIN, FBP1, SLC15A4, NOL11, SLC25A11, RNF167, TSGA10, TMC4, C2orf15,
ZNG1A, NOP14, GRK4, ANKFY1, ERGIC2, MAP2K2, RPS6, COQ9, CIAPIN1, STX18, SKA3, MRPL57, SOD2, NOP9, DHRS1, ARF3, QTGAL, F11R, MRPS23, POLR1D, LNX2, MRPL55, TFF1, ZNF223, PRDX1,
GGA1, MAGOHB, IREB2, UHRF2, TRIM37, ATF2, SNX5, MGME1, HSPH1, MARCHF7, NAA35, C1orf74, RGPD2, RGPD1, ZNF571, PPP4R3B, ATXN1L, MAPK14, NAA38, CYB5D1, PUF60, COPB2, WTAP, RPS28, NDUFA7,
STYXL1, SUGP1, MAU2, CXXC1, SRCAP, CHAF1A, RBM15, ZFP91, LPXN, COASY, NUP153, RPL10A, CYB5A, GPAM, PHF12, RC3H2, MRM3, GLOD4, SPTLC1, RPL17-C18orf32, RPL17, WDR73, EIF5, SMIM10L1, PRH1-TAS2R14,
AKAP11, SLC33A2, CD2AP, PBLD, HNRNPH3, MAP3K7, TTC6, FOXA1, TAS1R1, NOL9, CCDC174, NOC4L, DDX51, EFHC1, CCDC59, LOC730183, TRMT61B, ADPGK, TFPT, PRPF31, PPM1D, RFC1, CAND1, MRPL2, KLC4,
FANCD2, SLC12A9, MAD1L1, CCDC124, USP36, ZZZ3, CCDC77, JUP, LDAH, TPD52L1, SMARCD2, RELCH, PIGN, WWOX, EIF4A3, SPRTN, EXOC8, TMEM18, YOD1, PFKFB2, PTEN, KLLN, TMCO1, NUP214, SEPTIN9,
SLC68A1, SCAMP5, RFC5, RNF223, NCOA4, VPS41, KIAA1217, VGLL4, TTC23, LRRC28, HERC1, SUPT5H, LPIN3, DRC4, POLDIP3, CEP350, SPAG16, GLCE, SPATC1L, SULT1A4, SULT1A3, PPP6R3, ZNF721, PIGG, PARD6B,
YIPF2, TIMM29, KAZALD1, GPATCH3, MPC2, DCAF6, STX3, USP53, C6orf89, RLF, TAOK1, CASP7, PHF7, BAP1, STPG1, NIPAL3, ADAT1, ZNF614, BPNT1, SF3B6, FAM228B, POP7, KBTBD6, MAP3K13, CCT8,
AP3B1, DBR1, ETFA, OSBPL2, SLC25A4, CCNC, SLC35E1, CNP, NFATC4, TBCE, SRSF10, MTHFSD, LANCL2, GTF2H3, EIF2B1, CIAO3, LLGL2, ECHS1, TRAPPC9, PRKAR1A, HEATR5A, MATR3, SEC23B, AGL, TRAPPC2,
OFD1, SLC35B4, AASDH, STX16, ZNF286A, RBM26, FUCA1, FHOD1, RRM1, FSIP1, CDC20, COBLL1, DNAJC27, RPL26, SPDL1, MMS22L, MED1, TESK1, GPBP1, SNRPC, FAM149B1, ECD, SRRD, HPS4, MAPKAPK5,
CNPY2, FGD4, SLMAP, UQCC4, NSUN3, DHFR2, IPO11, NANP, OCLN, DARS1, SEPTIN7, CWF19L1, PABIR1, TMEM245, JOSD2, BDP1, DCTN2, KIN, HSBP1, ATP5F1C, RPL7A, MED22, TMEM183A, PREPL, CFAP70,
CAMKMT, PRUNE1, MINDY1, KMT2A, C1D, AGBL3, PIGW, NOLC1, MYO19, ZKSCAN2, DCAF10, UBE2D3, AP2B1, VMAC, ATF7-NPFF, ATF7, INTS13, FGFR1OP2, HSPA4, LTV1, MPC1, MPZL3, RAB33B, TTC32, GBA1,
JMY, PGK1, PTP4A1, SERPINI1, PDCD10, HELLS, SEC62, MTIF3, CYP46A1, DNPEP, RICTOR, ZNF518A, NRL, DCAF11, MFSD8, ABHD18, PACS2, BRF1, TIMM10B, ARFIP2, METTL3, CCDC186, ABT1, KIAA1191, AP1G1,
MBTPS1, FASTKD2, SMG7, CUL3, GRB2, C1QTNF6, WDR74, PURA, LRCH4, FBXO24, POMZP3, EIF1AD, BANF1, WRAP73, SLC25A36, SIPA1L1, TUBGCP5, MAK16, ZNF268, CLP1, P2RX7, NDUFA11, PSMB2, CRELD2, ALG12,
RPL6, PINX1, TGOLN2, NPHP1, RCC1, ISG20, SNX8, BNIP1, TMEM217, TBC1D22B, AOPEP, TADA3, ARPC4-TTLL3, ARPC4, EPS8, MRPS7, GGA3, SH3YL1, ACP1, SLC17A9, RANBP2, RPL27A, SLC44A1, SAXO1, RRAGA,
ZNF582, ICMT, OSGIN2, KAT8, GSE1, AURKAIP1, ZCCHC14, SRSF11, RPS7, SRP19, SLC39A7, RXRB, PELP1, NPTN, TBC1D22A, CHUK, ACAD9, ZFAND2A, WDR53, FBXO45, CHMP1B, KYAT1, TTLL5, ERG28, SSU72,
WWP2, IKZF5, CCNT1, ACADSB, GID8, DIDO1, ETF1, CATSPERG, BCAS3, SPIN1, GMPPA, NDUFS3, KBTBD4, SCNN1G, DSTYK, KDF1, PTPN11, THAP1, MORN3, ZNF165, ZNF414, DUS2, DDX28, AHCTF1, LRRC40,
MRPS17, METTL16, RAD18, CSDE1, ANKHD1-EIF4EBP3, ANKHD1, SLC35D4, DSTN, BFSP1, EPB41L4B, PDRG1, MRPL4, RABGGTA, PDK2, CTDP1, SACK1A, DHX40, COX7B, DDHD2, ATAD3A, NOP16, HIGD2A, GTPBP10, DHDDS, VDAC3,
PFAS, C1orf174, DNTTIP2, ANKRD13C, ZNF850, SLC25A26, CISD1, NUF2, DDX19A, ORMDL3, SLC35F5, PLOD2, XAB2, ZFPL1, CDCA5, RNPS1, WDR77, ATP5PB, RMDN3, TSN, FDXR, NPM1, GRWD1, TARDBP, ERCC6,
SZRD1, RETREG1, PRKCSH, ODAD3, ZFC3H1, THAP2, ZNF566, PIP4K2C, DNAJC25-GNG10, DNAJC25, ADAP1, WDR20, HSP90AA1, CMTR1, SHPRH, PEF1, GCA, LIN7C, PISD, KAT7, DRC8, FAM76A, SIRT5, RNF166, CTU2,
NAA80, HYAL3, GDI2, MED9, FMN1, SMDT1, ADAR, IFT52, HASPIN, SRRT, ZNF331, SSBP1, RABEP2, CACNB2, LIMA1, BATF, WASHC5, NSMCE2, EIF2AK3, ZBTB2, TUBGCP6, RBPJ, CRADD, SF3B5, CDK11A,
NMRAL1, HMOX2, CCN5, CAST, PXMP2, POLE, MRPS18C, HELQ, TMEM80, RNPC3, ZNF790, IDH3B, MAGOH, ZFYVE28, FBXL19, RPS2, MICU2, TPR, ODR4, ABCB9, DNAJB4, MZT2A, FUBP1, QTRT2, CCDC191,
TAB3, SF1, NFYC, USP39, SPIRE2, IRF6, ZNF484, RNF139, NRBF2, KIFC2, SEMA3B, MED23, PWP1, SLC12A2, DNAJC30, BUD23, COPS8, PRKCZ, CCNJ, INTS9, HMBOX1, FASTKD4, ATG4D, TBC1D17, AKT1S1,
BCL2L1, IMP3, VPS26C, SMC4, IFT80, GAS2L3, RFC3, UBR3, DECR1, RPS8, GAN, GTPBP8, WDR27, C6orf120, SOCS3, ZNF829, ZNF568, POLR3F, DZANK1, PRPF4, CDC26, TMEM9, NAT10, WWC1, ABCF2,
RPL9, LIAS, ZNF76, MIA3, PTBP1, AGA, IRF7, RANBP6, ZNF225, ABCC10, PPIL4, PPP2R2D, EDEM2, PMF1-BGLAP, PMF1, DHX37, MMUT, H2AC19, H2AC18, CENPQ, KIF15, KIAA1143, EXOSC9, ZNF136, YY1,
TM9SF4, CENPW, NUP155, DNAJA3, IPMK, GMDS, RIPK4, SVIP, RTF2, CLPTM1, POU5F1, POLR2K, NKRF, BUB1B, SPHK2, RPL18, ANKRD54, PWWP2A, ITGB2, GAB2, WDR6, FDPS, PARPBP, NUP37, SSR4,
IDH3G, FBXW7, NUFIP1, GPALPP1, KPTN, ZNF142, BCS1L, CFAP410, SCRN3, CIRSR, ASPH, INO80, TRMT5, SLC38A6, UTP15, ANKRA2, ZNF444, ZNF317, SNRPB2, RPL24, TECPR1, DDX49, COPE, C5orf24, NDUFV1,
ZMYM3, ZRANB3, R3HDM1, VAC14, RPS15, ABI1, PGBD4, EMC7, THOC1, DYNLT2, ERMARD, ZNF419, LRBA, THUMPD1, PDE4DIP, FBXW9, YIPF3, POLR1C, SAP30BP, RECQL5, ZNF576, IRGQ, EPCAM, NOA1, WDR4,
ZC3H3, ZNF420, PAFAH2, LINC02210-CRHR1, CYP51A1, PHF5A, ACO2, CDK5RAP2, TRUB1, OTUD6B, DOLPP1, PIBF1, DIS3, SUGT1, GGNBP2, TIPARP, VMP1, PTRH2, ZNF26, SET, AMZ1, SLC16A3, LTA4H, SLC35B1, EHD1,
P3H4, FKBP10, ASNS, SETD3, CCNK, ZC3H10, PPP1R42, ERICH6, BZW1, ADNP, NRAS, DZIP3, CIP2A, SETDB2, CAB39L, FKBP4, LMBR1, INKA2, IMMP1L, ELP4, ATF4, MED20, BYSL, PARP2, MRPS14,
PPP1R12A, KMT5C, CIB3, FAU, GUK1, ZNF607, PLA2G12A, SPRYD4, STYK1, MYLIP, NDUFB6, CSNK1A1, CCNG2, PAXBP1, SKIC2, NELFE, KLHL20, ASH2L, ZNF350, DFFA, SMNDC1, NUP133, SCAI, RPS6KA2, SUPV3L1,
RABL3, GTF2E1, NDUFA10, CST6, MTHFD1, KANSL1, ZNF155, GPR137, HERPUD2, SLU7, NBPF12, INPP5B, ERLIN2, ERCC5, METTL1, EEF1AKMT3, CDK11B, ITSN1, CRYZL1, PCYOX1L, FKBPL, ASCC1, ANAPC16, MRPS18B, VPS50,
HEPACAM2, ZNF219, TPGS1, LYRM1, CARNMT1, TPD52L2, NCBP2AS2, NCBP2, RNF43, DNAJB12, DDX20, MKRN1, DNM1L, DSE, GSPT1, REXO1, RGPD5, WDR75, TUBA4B, TUBA4A, CRYBG1, SPINT1, MIEF2, ARL14EP, CYC1,
ZNF70, CRTC1, SLC39A9, ERH, WHR1, DXO, POLR1F, UCHL5, RO60, BRMS1, RPS15A, USP54, COMMD1, CCT4, CARMIL1, BRCA1, HAUS5, BET1, LSR, TMEM51, OAZ3, MRPL9, RAB11B, HOOK2, RMI1,
HNRNPK, CASKIN2, PIGM, CHURC1-FNTB, CHURC1, RPS29, PIGO, NDC80, METTL4, NUCKS1, HHIPL1, PSME3, LSM14A, FBXO25, TTI2, PPM1G, ZNF133, TSLIG2, SPC25, SLC25A28, CLCN3, CDIN1, TDRKH, MYL12A, RGPD6,
CDC42BPG, SLX1B, SLX1A, BOLA2B, CCT5, ATPSCKMT, TTI1, RPRD1B, PPWD1, CENPK, PKM, COQ7, ZNF337, PROSER1, NHLRC3, MANEAL, IFT74, KLHDC4, EFTUD2, DNAAF19, TTC1, NSUN6, HIBCH, HSH2D, ZNF345,
PAK1IP1, C6orf52, FZD6, IFT46, DUS4L-BCAP29, DUS4L, COG5, UBR4, SMARCA5, CDADC1, MKNK1, CDC25C, NPEPPS, ZNF512B, CCDC146, CCNA2, ATRIP, CMTM4, MTFR1L, ASNSD1, ASDURF, SARNP, ORMDL2, C2orf42, IL17D
